microRNA set: COL9A1
Species: Homo sapiens
Database: miEAA, miRTarBase mature

microRNAs (8):
- hsa-miR-215-3p
- hsa-miR-3166
- hsa-miR-6773-3p
- hsa-miR-1324
- hsa-miR-8485
- hsa-miR-4771
- hsa-miR-4789-3p
- hsa-miR-1273h-3p
